Arrhythmias, Cardiac
Homo sapiens, Comparative Toxicogenomics Database

Identifier: MESH:D001145

Marker or mechanism genes (17):
- SGO1 (shugoshin 1): PMID 25282101
- CACNA1C (calcium voltage-gated channel subunit alpha1 C): PMID 15454078
- ESR2 (estrogen receptor 2): PMID 22166976
- AVP (arginine vasopressin): PMID 6983645
- PPP1R1A (protein phosphatase 1 regulatory inhibitor subunit 1A): PMID 20071777
- GYG1 (glycogenin 1): PMID 20357282
- ACE (angiotensin I converting enzyme): PMID 15331425
- KCNJ2 (potassium inwardly rectifying channel subfamily J member 2): PMID 17399643, 17546530
- PTGS2 (prostaglandin-endoperoxide synthase 2): PMID 19376970
- RYR2 (ryanodine receptor 2): OMIM 115000
- KCNH2 (potassium voltage-gated channel subfamily H member 2): PMID 14678746, 15673388, 18250272
- HTR4 (5-hydroxytryptamine receptor 4): PMID 9806222
- GJA1 (gap junction protein alpha 1): PMID 18003637, 18077386
- EDN1 (endothelin 1): PMID 12011762, 15838369
- TRH (thyrotropin releasing hormone): PMID 6813757
- AGT (angiotensinogen): PMID 1654493, 2535056, 40320871
- CNNM2 (cyclin and CBS domain divalent metal cation transport mediator 2): PMID 23027747

Therapeutic target genes (5):
- AGT (angiotensinogen): PMID 1654493, 2535056, 40320871
- OPRK1 (opioid receptor kappa 1): PMID 16995444
- KCNN2 (potassium calcium-activated channel subfamily N member 2): PMID 32909839, 33887967
- KNG1 (kininogen 1): PMID 2535056
- OPRL1 (opioid related nociceptin receptor 1): PMID 16995444
